ovarian endometrial cancer
Drosophila melanogaster, Alliance of Genome Resources disease annotations

An ovary epithelial cancer that has material basis in the endometrium and is located in the ovary.

Identifier: DOID:6212
Synonyms: endometrioid neoplasm of ovary; malignant ovarian endometrioid tumor; ovarian endometrioid neoplasm
Parent terms: is a ovary epithelial cancer; is a female reproductive endometrioid cancer
Evidence codes: IEA electronic annotation

Associated genes (1):
- CG43658 (uncharacterized protein): implicated via orthology, IEA based on ARHGEF10L (Hsa)
